# positive regulation of epithelial tube formation (GO:1905278)

Organism: Rattus norvegicus
Source: miEAA, GO Annotations indirect mature

microRNAs (6):
- rno-miR-150-5p
- rno-miR-29a-3p
- rno-miR-29b-3p
- rno-miR-30c-1-3p
- rno-miR-384-5p
- rno-miR-203a-3p
